hereditary thrombophilia due to congenital protein C deficiency
Homo sapiens, GenCC gene-disease validity submissions

Identifier: MONDO:0019145

Genes (1):
- PROC (protein C, inactivator of coagulation factors Va and VIIIa): definitive (semidominant, ClinGen) PMID:2437584 PMID:6791548; supportive (autosomal dominant, Orphanet) PMID:23521084
